Organism: Mus musculus
Source: CellMarker 2.0
Tissue: Interfollicular epidermis
Condition: normal

Marker genes (1):
- SCA1: experiment (PMID 34358453)

Cell type: Basal cell, Interfollicular epidermis
Cell Ontology: CL:0000646
Papers: Troy/Tnfrsf19 marks epidermal cells that govern interfollicular epidermal renewal and cornification. Stem cell reports 2021 (PMID 34358453)
